Organism: Xenopus tropicalis
Source: Alliance of Genome Resources disease annotations
Evidence codes: IEA electronic annotation

Associated genes (1):
- gli3 (GLI family zinc finger 3): implicated via orthology, IEA based on GLI3 (Hsa), Gli3 (Mmu)

Further genes annotated to more specific terms (1):
gli2

Disease: Pallister-Hall syndrome
A syndrome that is characterized by hypothalamic hamartoma, pituitary dysfunction, central polydactyly, and visceral malformations and has material basis in autosomal dominant heterozygous mutation in the GLI3 gene on chromosome 7p14.
Identifier: DOID:9248
Synonyms: CAVE complex; Cerebroacrovisceral Early Lethality Complex; Hypothalamic Hamartoblastoma, Hypopituitarism, Imperforate Anus, and Postaxial Polydactyly; Hypothalamic Hamartoblastoma Syndrome; hypothalamic hamartoblastoma syndromes; PHS
Parent terms: is a autosomal dominant disease; is a polydactyly; is a syndrome; is a hamartoma; is a hypothalamic neoplasm; is a Multiple Abnormalities
Child terms with annotated genes: Culler-Jones syndrome (1)
